# protein localization to chromosome, centromeric region

Organism: Canis lupus familiaris
Source: Gene Ontology annotations
Aspect: biological process
Evidence codes: IEA electronic annotation

Any process in which a protein is transported to, or maintained at, the centromeric region of a chromosome.

Genes annotated directly (3):
- HASPIN (histone H3 associated protein kinase): involved in, IEA
- CENPA (centromere protein A): involved in, IEA
- CTCF (CCCTC-binding factor): involved in, IEA

Further genes annotated to more specific terms (11):
CDK1, CHAMP1, IK, KNL1, KNTC1, MTBP, RCC2, SPDL1, TTK, ZW10, ZWILCH

Identifier: GO:0071459
Synonyms: protein localisation to chromosome, centromeric region; protein localization to centromere; protein localization to chromosome, centric region
Parent terms: is a protein localization to chromosome
Child terms with annotated genes: protein localization to kinetochore (11)
